Organism: Mus musculus
Source: miEAA, miRTarBase mature

microRNAs (4):
mmu-miR-340-5p, mmu-miR-223-3p, mmu-miR-362-5p, mmu-miR-219a-5p

microRNA set: Pdgfra
